Intracellular Signalling Through LHCGR Receptor and Luteinizing Hormone Choriogonadotropin
Mus musculus, SMPDB, Enrichment Map gene sets

Identifier: SMP0000338
Note: members projected from human orthologs

Genes (9):
Adcy2, Cga, Creb1, Gnb1, Gngt1, Lhb, Lhcgr, Ppp1ca, Prkacb
